GO term: transcription factor TFTC complex
Species: Sus scrofa
Database: Gene Ontology annotations
Description: A protein complex that does not contain either a TATA-binding protein (TBP) or a TBP-like factor, but is composed of several TAFIIs and other proteins, including a histone acetyltransferase. This complex is able to nucleate transcription initiation by RNA polymerase II, can mediate transcriptional activation, and has histone acetyltransferase activity.
Identifier: GO:0033276
Parent terms: is a SAGA-type complex; is a RNA polymerase II transcription regulator complex; part of RNA polymerase II, holoenzyme
Aspect: cellular component
Evidence codes: IBA biological aspect of ancestor; IEA electronic annotation

Genes annotated directly (2):
- TAF5L (TATA-box binding protein associated factor 5 like): part of, IBA; IEA
- TAF9 (TATA-box binding protein associated factor 9): part of, IBA; IEA

Genes annotated directly: part of, IEA (9):
KAT2A, TADA3, TAF10, TAF12, TAF2, TAF4, TAF5, TAF7, TAF9B
